Organism: Saccharomyces cerevisiae S288C
Source: Alliance of Genome Resources disease annotations
Evidence codes: IEA electronic annotation

Associated genes (27):
- MRK1 (putative serine/threonine protein kinase MRK1): implicated via orthology, IEA based on GSK3B (Hsa)
- TDH3 (glyceraldehyde-3-phosphate dehydrogenase (phosphorylating) TDH3): marker via orthology, IEA based on Gapdh (Rno)
- EST2 (telomerase reverse transcriptase): implicated via orthology, IEA based on TERT (Hsa)
- ALD6 (aldehyde dehydrogenase (NADP(+)) ALD6): marker via orthology, IEA based on ALDH1A1 (Hsa)
- AAH1 (adenine deaminase): marker via orthology, IEA based on ADA (Hsa)
- RIM11 (serine/threonine protein kinase RIM11): implicated via orthology, IEA based on GSK3B (Hsa)
- TDH2 (glyceraldehyde-3-phosphate dehydrogenase (phosphorylating) TDH2): marker via orthology, IEA based on Gapdh (Rno)
- TEP1 (putative phosphatidylinositol-3,4,5-trisphosphate 3-phosphatase): marker via orthology, IEA based on PTEN (Hsa)
- TSA1 (thioredoxin peroxidase TSA1): marker via orthology, IEA based on PRDX2 (Hsa)
- TDH1 (glyceraldehyde-3-phosphate dehydrogenase (phosphorylating) TDH1): marker via orthology, IEA based on Gapdh (Rno)
- CAC2 (Cac2p): marker via orthology, IEA based on CHAF1B (Hsa)
- TEL1 (DNA-binding protein kinase TEL1): marker via orthology, IEA based on ATM (Hsa)
- HTA2 (histone H2A): marker via orthology, IEA based on H2AX (Hsa)
- PLC1 (phosphatidylinositol phospholipase C): marker via orthology, IEA based on PLCG1 (Hsa)
- ALD2 (aldehyde dehydrogenase (NAD(+)) ALD2): marker via orthology, IEA based on ALDH1A1 (Hsa)
- ALD4 (aldehyde dehydrogenase (NADP(+)) ALD4): marker via orthology, IEA based on ALDH1A1 (Hsa)
- ALD5 (aldehyde dehydrogenase (NAD(P)(+)) ALD5): marker via orthology, IEA based on ALDH1A1 (Hsa)
- MET13 (methylenetetrahydrofolate reductase (NAD(P)H) MET13): implicated via orthology, IEA based on MTHFR (Hsa)
- CDC73 (Cdc73p): marker via orthology, IEA based on CDC73 (Hsa)
- TSA2 (thioredoxin peroxidase TSA2): marker via orthology, IEA based on PRDX2 (Hsa)
- ALD3 (aldehyde dehydrogenase (NAD(+)) ALD3): marker via orthology, IEA based on ALDH1A1 (Hsa)
- ARC40 (Arc40p): marker via orthology, IEA based on ARPC1B (Hsa)
- MUP1 (Mup1p): marker via orthology, IEA based on SLC7A5 (Hsa)
- HTA1 (histone H2A): marker via orthology, IEA based on H2AX (Hsa)
- VMA5 (H(+)-transporting V1 sector ATPase subunit C): marker via orthology, IEA based on ATP6V1C1 (Hsa)
- MCD1 (kleisin alpha): marker via orthology, IEA based on RAD21 (Hsa)
- MET12 (methylenetetrahydrofolate reductase (NAD(P)H) MET12): implicated via orthology, IEA based on MTHFR (Hsa)

Disease: oral squamous cell carcinoma
An oral cavity cancer that has material basis in squamous cells.
Identifier: DOID:0050866
Synonyms: mouth squamous cell carcinoma; OSCC
Parent terms: is a oral cavity cancer; is a Aerodigestive Tract Squamous Cell Carcinoma
